Organism: Homo sapiens
Source: Rat Genome Database disease ontology annotations
Evidence codes: IAGP association of genotype and phenotype

Genes annotated directly (1):
- GIPC1 (GIPC PDZ domain containing family member 1): IAGP from ClinVar; IAGP from OMIM; IAGP from ClinVar PMID:25741868

Disease: oculopharyngodistal myopathy 2
An oculopharyngodistal myopathy that is characterized by onset of distal muscle weakness, mainly of the lower limbs, and/or ophthalmoplegia in the second or third decades of life, and that has material basis in heterozygous trinucleotide repeat expansion (GGC(n)) in the 5-prime untranslated region (UTR) of the GIPC1 gene on chromosome 19p13.
Identifier: DOID:0081298
Synonyms: GIPC1-RELATED CONDITION; OPDM2
Parent terms: is a autosomal dominant disease; is a oculopharyngodistal myopathy
